# regulation of circadian rhythm

Organism: Gallus gallus
Source: Gene Ontology annotations
Aspect: biological process
Evidence codes: IBA biological aspect of ancestor; IEA electronic annotation; ISS sequence or structural similarity

Any process that modulates the frequency, rate or extent of a circadian rhythm. A circadian rhythm is a biological process in an organism that recurs with a regularity of approximately 24 hours.

Genes annotated directly (4):
- CDK1 (cyclin dependent kinase 1): involved in, ISS
- CSNK1D (casein kinase 1 delta): involved in, IBA
- PPP1CB (protein phosphatase 1 catalytic subunit beta): involved in, IBA
- PSPC1 (paraspeckle component 1): involved in, ISS; IEA

Genes annotated directly: involved in, IEA (27):
NR1D1, RORB, MTOR, PROX1, PPARA, ID2, BHLHE40, FBXL3, HNF4A, UBE3A, FBXW7, SFPQ, SPSB4, TIMELESS, CLOCK, NOCT, SIAH2, ADCY1, DRD4, KDM2A, HNRNPD, PRKAA2, NR1D2, NONO, FBXL21,
PRKDC, SRRD

Genes annotated directly: involved in, IBA; IEA (4):
- LOC419074 (F-box/WD repeat-containing protein 7)
- PPP1CA (protein phosphatase 1 catalytic subunit alpha)
- OPN4 (opsin 4)
- PPP1CC (protein phosphatase 1 catalytic subunit gamma)

Genes annotated directly: involved in, IEA; ISS (5):
ATG7, CRY2, DDB1, HDAC3, TARDBP

Further genes annotated to more specific terms (18):
ADA, ADRB1, ARNTL2, ATOH7, CIPC, CRY1, FBXW11, FXR1, GHRL, HCRTR2, LOC395100, OPN5, PER2, PER3, SIK1, SIN3A, THRAP3, USP2

Identifier: GO:0042752
Parent terms: is a regulation of biological process
Regulates: regulates circadian rhythm
Child terms with annotated genes: entrainment of circadian clock (14); regulation of circadian sleep/wake cycle (7); positive regulation of circadian rhythm (5); negative regulation of circadian rhythm (5); regulation of locomotor rhythm (1)
